Prognostic Breast Cancer Ajcc V14
Homo sapiens, Harmonizome dataset DisGeNET Gene-Disease Associations

Link: https://www.disgenet.org/browser/0/1/0/C4528592
Set type: disease
Association: gene-disease associations curated from genetic association studies
Measurement: genetic association by data aggregation from genome-wide association and other genetic association studies

Genes (13):
- ABCB1 (ATP binding cassette subfamily B member 1)
- APC (APC regulator of Wnt signaling pathway)
- BRCA1 (BRCA1 DNA repair associated)
- CD274 (CD274 molecule)
- CD80 (CD80 molecule)
- ERBB2 (erb-b2 receptor tyrosine kinase 2)
- KRT19 (keratin 19)
- MUC1 (mucin 1, cell surface associated)
- PALB2 (partner and localizer of BRCA2)
- PFKFB3 (6-phosphofructo-2-kinase/fructose-2,6-biphosphatase 3)
- SCGB2A2 (secretoglobin family 2A member 2)
- SMUG1 (single-strand-selective monofunctional uracil-DNA glycosylase 1)
- TBC1D9 (TBC1 domain family member 9)
